Organism: Homo sapiens
Source: miEAA, miRBase Seed family mature

microRNAs (1):
hsa-miR-4637

microRNA set: ACUAACU
